PRRX1 (paired related homeobox 1)
Homo sapiens, ChEA3 tissue library, colon

Content: genes co-expressed with the factor in samples of this tissue

Co-expressed genes (300):
FAP, ADAM12, PAPPA, HIF1A, KCNK2, SNAI2, SCUBE3, RP11-81B10.2, THBS2, DOK5, HAS2, ALDH1L2, INHBA, ADAMTS2, GREM1, ADGRL2, CDH11, MAP1B, ELL2, SULF1, RAP1BP1, ITGBL1, EBF2, MEOX2, PLPPR4,
FGF2, ADAMTS12, FBN1, OXTR, RPS20P20, POSTN, CYP1B1, CCDC80, ACTC1, EDNRA, CMKLR2, ACAN, EHD3, NID2, FAM180A, LOX, TWIST2, VCAN, CDK14, GMNC, UBE2CP3, PDE1C, CDH2, OPCML, SPOCK1,
MMP2, VEGFC, MRAS, UCHL1, ALPK2, CLMP, WI2-1896O14.1, KCND2, MFAP5, TRAM2, ARID5B, MEDAG, BICC1, LAMC1, CTHRC1, RP11-762B21.5, NTM, CALU, FRMD6, MMP3, PRKD1, ITGB1P1, CEP170, KIAA1549L, RP11-309L24.6,
SEPTIN11, MN1, SERPINB2, MAP1A, TMEM263, ANGPTL2, RGS4, DLC1, GLI2, PTX3, BGN, LPAR1, PABPC4L, KIRREL1, HEG1, CCDC85A, COL5A2, GABRA5, PDGFRB, COL15A1, NAV1, BACE1, DCBLD1, RPS12P5, CREB3L2,
FAM204CP, LUM, F2R, PI15, LTBP2, NRP1, NR3C1, C10orf90, ANTXR1, TMEM200A, EPHA5, RP11-136F16.2, VGLL3, HSPB2, CALHM5, FSTL1, DCLK3, GARIN3P1, KLF7, GPR68, CHN1, CLIC4, UACA, EGFL6, H1-1,
DDR2, RPS23P3, NEK7, RTL9, DGKI, MYO1B, TUBB3P2, AC008173.1, PRPH2, COL1A2, RAB31, PCOLCE2, NREP, TPM4, COL5A1, PALM2AKAP2, GPR176, FN1, TIMP2, AGGF1P3, MMP1, GPX8, RPS17P15, SGCB, ARSB,
TWIST1, LOXL3, GLIS3, PCDHGC5, LTBP1, GRIA3, CDR1, COL3A1, LHFPL6, PTGFR, EGFLAM, PKD2, KATNAL1, EBF3, ATP10D, CSGALNACT2, TRPC4, SLIT2, WNT5A, CKAP4, RP11-170N16.2, HTRA1, IL13RA2, SPARC, CLIP3,
AC008522.1, RPL7P30, CHSY1, BMPR2, CSF3, PCDHGA12, AC090960.1, ADAMTSL1, OLFM1, CXCL6, RPL12P20, KCNJ8, RFX8, AIDA, RHOQ, IGFBP4, IL1R1, CHI3L1, RP11-756G12.1, SELP, RP11-161N3.3, COL5A3, INSYN2B, FAM167A, FBLN5,
DSEL, DCN, PLS3, CCN4, C2CD2, GLT8D2, MEOX1, FIGN, TEAD1, COL6A3, C8orf48, USP9YP25, SYNC, SEC24D, ADAMTS1, RP5-1046G13.2, RP11-365D23.4, TNFAIP6, DZIP1, XG, TNC, CRYAB, TWSG1, FGF7, RAI14,
AKT3, RP11-807C20.2, SH3PXD2B, HSPE1P28, IGHG2, TUB, RGS7, FGF5, RP11-272L13.4, SLC35B4, DAB2, WNT2, IKBIP, ZFHX4, ROBO1, RBMS1, C1orf198, PEA15, SLC9B2, HAS1, STX2, PTGES, FHIP2A, PCDH17, HTR1F,
ALCAM, AR, SLIT3, ISLR, HMCN1, ELOVL2, ASAP1, POGLUT3, CALD1, BCAT1, KRTAP6-2, SSTR1, MMP16, RAB13, CCDC88A, CDC42EP3, DSE, AC103563.4, RAB3B, EXT1, MAP4K4, F2RL2, AC226119.4, IL24, AC006116.27,
PDGFRA, SPINK6, RP11-467I20.4, GLIPR1, TPM1, AVPR1A, PTPRM, COL12A1, SUSD5, EDA2R, CFH, MOXD1, SELE, COL7A1, SLFN5, B3GNT9, RP11-21M7.2, LMCD1, CXCL5, ACSL4, CXCL1, TMX4, CTSK, HHIPL1, IGFBP7
